Gene list: grb10
Species: Homo sapiens
Database: Harmonizome dataset GeneRIF Biological Term Annotations
Description: growth factor receptor-bound protein 10. The product of this gene belongs to a small family of adapter proteins that are known to interact with a number of receptor tyrosine kinases and signaling molecules. This gene encodes a growth factor receptor-binding protein that interacts with insulin receptors and insulin-like growth-factor receptors. Overexpression of some isoforms of the encoded protein inhibits tyrosine kinase activity and results in growth suppression. This gene is imprinted in a highly isoform- and tissue-specific manner, with expression observed from the paternal allele in the brain, and from the maternal allele in the placental trophoblasts. Alternatively spliced transcript variants encoding different isoforms have been identified. [provided by RefSeq, Oct 2010] (NCBI Entrez Gene Database, 2887)
Set type: biological term
Association: gene-biological term associations from literature-supported statements describing functions of genes
Measurement: association by literature curation

Genes (13):
AKT1, DDC, FLT3, GRB10, GRB14, GRB7, H19, IRS1, KDR, LRP6, NEDD4, SHC3, YWHAE
